Central memory T cell, Lung
Homo sapiens, CellMarker 2.0

Cell Ontology: CL:0000813
Papers: Late-differentiated effector neoantigen-specific CD8+ T cells are enriched in peripheral blood of non-small cell lung carcinoma patients responding to atezolizumab treatment. Journal for immunotherapy of cancer 2019 (PMID 31511069) | Evidence of the pathogenic HERV-W envelope expression in T lymphocytes in association with the respiratory outcome of COVID-19 patients. EBioMedicine 2021 (PMID 33867312)
Tissue: Lung
Condition: normal

Marker genes (4):
- CCR7 (C-C motif chemokine receptor 7): experiment (PMID 31511069)
- CD27 (CD27 molecule): experiment (PMID 33867312)
- CD28 (CD28 molecule): experiment (PMID 33867312)
- CD45RA: experiment (PMID 33867312)
